# RUNCACIGUAT

Organism: Homo sapiens
Source: DGIdb

Targets (4):
- GUCY1A2 (guanylate cyclase 1 soluble subunit alpha 2): activator; ChEMBL
- GUCY1B1 (guanylate cyclase 1 soluble subunit beta 1): activator; ChEMBL
- GUCY1A1 (guanylate cyclase 1 soluble subunit alpha 1): activator; ChEMBL
- GUCY1B2 (guanylate cyclase 1 soluble subunit beta 2 (pseudogene)): activator; ChEMBL
